# GOBP_CELL_RECOGNITION

Organism: Mus musculus
Source: MSigDB 2026.2.Mm, GO biological process

cell recognition

Members (185):
Cfh, B4galt1, C3, Nrcam, Amigo1, Cnr1, C4bp, Zp3, Adgrb1, Sirpa, Glipr1l1, Cdk5r1, Mbl2, Pcsk4, Tub, Prss55, Ncam1, Lbp, Mypn, Acr, Clgn, Ighg1, Crisp4, Zp2, Spaca4,
Dock2, H1f6, Mfge8, Ovgp1, Cntnap2, Jmjd6, Tmem81, Adam3, Hspa1l, Emb, Dcst2, Frey1, Nck2, Dcst1, Masp1, Izumo1r, Fetub, Ccl21a, Ptx3, Dscaml1, Lypd4, Dscam, Vdac2, C1s1, Clec7a,
Arhgap35, Tex101, Crtam, Colec11, Garin3, Celsr3, Msn, Ccr7, Zpbp2, Ubap2l, Arsa, Bdnf, Spa17, Fezf2, Fcgr3, Tmprss12, Fer1l5, Casp3, Spon2, Cct3, Prss37, Myot, C1ra, Cct8, Cct7,
Nrp1, Cct2, Plxnd1, Masp2, Slxl1, Cd36, Nedd9, Ptprz1, Trem2, Tnn, Robo2, Robo3, Zpbp, Epha4, Atp8b3, Efna5, Cfp, Spaca3, Diaph2, Adam1b, Foxg1, Sftpd, Cntn5, Cadm1, Epha3,
Ighg2c, Sema5a, Zp3r, Cntn6, Spag6l, Colec12, Wnt5a, Casp6, Ywhaz, Spaca6, Adam5, Colec10, Adam2, Tnfrsf21, Cct4, Ephb3, App, Prf1, Robo1, Crtac1, Cd6, Ighg2b, Pmis2, Cd47, Clec1a,
L1cam, Tcp1, Tnp2, Gap43, Adam18, Pcdha7, Scarb1, Rtn4, Zp1, Ighg3, Gzmk, Clec2i, Cd9, Pear1, Cd81, Spesp1, C1rb, Bsg, Adam1a, Hspa1b, Pcdhb6, Dlg1, Ext1, Epha5, Prtg,
Nptn, Git1, Fcnb, Cct6a, Lgals3, Ly6k, Cd209b, Zan, C2, Cd2ap, Havcr2, Cntn2, Tulp1, Megf10, Pla2g5, Izumo1, Ndn, Cct5, Sema3a, Ccl19, Megf8, St6galnac6, Diaph1, Astl, Efnb3,
Ephb1, C1s2, Nexn, Smcp, Myo18a, Adam32, Fcgr1, Aldoa, Ephb2, Dock8

Exact source: GO:0008037
